Organism: Danio rerio
Source: Alliance of Genome Resources curated wild-type expression
Aspect: zebrafish anatomy

Genes expressed here (1):
- nr5a2 (nuclear receptor subfamily 5, group A, member 2): (Pharyngula:Prim-5, RNA in situ) PMID:16162335

Structure: slow muscle cell somite 4
A muscle cell that is small, darkly colored, with high lipid and mitochondrial content. Slow muscle cells are located superficial to the fast muscle cell in the myotome of somite 4.
Identifier: ZFA:0000972
Synonyms: slow muscle cells somite 4
Parent terms: is a slow muscle cell; part of myotome somite 4
